PRKACG
Homo sapiens, Harmonizome dataset KEA Substrates of Kinases

protein kinase, cAMP-dependent, catalytic, gamma. Cyclic AMP-dependent protein kinase (PKA) consists of two catalytic subunits and a regulatory subunit dimer. This gene encodes the gamma form of its catalytic subunit. The gene is intronless and is thought to be a retrotransposon derived from the gene for the alpha form of the PKA catalytic subunit. [provided by RefSeq, Jul 2008] (NCBI Entrez Gene Database, 5568)

Link: http://www.ncbi.nlm.nih.gov/gene/5568
Set type: kinase
Association: substrate-kinase associations from low-throughput or high-throughput phosphoproteomics data
Measurement: association by data aggregation

Genes (1):
- PRKACG (protein kinase cAMP-activated catalytic subunit gamma)
